GO term: peptide-methionine (S)-S-oxide reductase activity
Species: Candida albicans SC5314
Database: Gene Ontology annotations
Description: Catalysis of the reaction: L-methionyl-[protein] + [thioredoxin]-disulfide + H2O = L-methionyl-(S)-S-oxide-[protein] + [thioredoxin]-dithiol.
Identifier: GO:0008113
Synonyms: methionine sulfoxide (protein) reductase activity; peptide-methionine-(S)-S-oxide reductase activity; protein-methionine-S-oxide reductase activity
Parent terms: is a oxidoreductase activity, acting on a sulfur group of donors, disulfide as acceptor; is a catalytic activity, acting on a protein
Aspect: molecular function
Evidence codes: IBA biological aspect of ancestor

Genes annotated directly (1):
- MXR1 (peptide-methionine-S-sulfoxide reductase): enables, IBA
